# PMC8896384-12957 2022 2538 MOESM3 ESM.docx-0-Table S2 The List Of DE-miRNAs And DE-mRNAs Up-Regulated Or Down-Regulated In BLCA 1

Organism: Homo sapiens
Source: Enrichr library Rummagene signatures
Set type: gene sets mined from supplementary tables of open-access papers
Resource: https://rummagene.com/

Labelled up (70):
- MKI67 (marker of proliferation Ki-67)
- SPINT1 (serine peptidase inhibitor, Kunitz type 1)
- PBK (PDZ binding kinase)
- CDC20 (cell division cycle 20)
- CAMK2N1 (calcium/calmodulin dependent protein kinase II inhibitor 1)
- ST14 (ST14 transmembrane serine protease matriptase)
- CKS2 (CDC28 protein kinase regulatory subunit 2)
- SMC4 (structural maintenance of chromosomes 4)
- PMM2 (phosphomannomutase 2)
- FASN (fatty acid synthase)
- HMGB3 (high mobility group box 3)
- SIRT7 (sirtuin 7)
- STXBP2 (syntaxin binding protein 2)
- KRT7 (keratin 7)
- INPP4B (inositol polyphosphate-4-phosphatase type II B)
- CCNB2 (cyclin B2)
- PLK4 (polo like kinase 4)
- CBLC (Cbl proto-oncogene C)
- CDC7 (cell division cycle 7)
- KRT8 (keratin 8)
- TOP2A (DNA topoisomerase II alpha)
- PTK6 (protein tyrosine kinase 6)
- DTL (denticleless E3 ubiquitin protein ligase adapter)
- PRC1 (protein regulator of cytokinesis 1)
- IGFBP3 (insulin like growth factor binding protein 3)
- BUB1B (BUB1 mitotic checkpoint serine/threonine kinase B)
- SEMA3F (semaphorin 3F)
- AURKB (aurora kinase B)
- GFUS (GDP-L-fucose synthase)
- NARF (nuclear prelamin A recognition factor)
- AURKA (aurora kinase A)
- TYMS (thymidylate synthetase)
- MAPK13 (mitogen-activated protein kinase 13)
- DUS1L (dihydrouridine synthase 1 like)
- MARCKSL1 (MARCKS like 1)
- CHEK1 (checkpoint kinase 1)
- PCLAF (PCNA clamp associated factor)
- CDK18 (cyclin dependent kinase 18)
- KIF11 (kinesin family member 11)
- MELK (maternal embryonic leucine zipper kinase)
- ASPM (assembly factor for spindle microtubules)
- PRR11 (proline rich 11)
- DLGAP5 (DLG associated protein 5)
- BUB1 (BUB1 mitotic checkpoint serine/threonine kinase)
- HIC2 (HIC ZBTB transcriptional repressor 2)
- MCM7 (minichromosome maintenance complex component 7)
- TTK (TTK protein kinase)
- TRIM24 (tripartite motif containing 24)
- LSR (lipolysis stimulated lipoprotein receptor)
- SOX4 (SRY-box transcription factor 4)
- NOTCH3 (notch receptor 3)
- DHCR7 (7-dehydrocholesterol reductase)
- CDK1 (cyclin dependent kinase 1)
- CEP55 (centrosomal protein 55)
- TRAF4 (TNF receptor associated factor 4)
- E2F3 (E2F transcription factor 3)
- CCNB1 (cyclin B1)
- NCAPG (non-SMC condensin I complex subunit G)
- EZH2 (enhancer of zeste 2 polycomb repressive complex 2 subunit)
- NUSAP1 (nucleolar and spindle associated protein 1)
- EIF2AK1 (eukaryotic translation initiation factor 2 alpha kinase 1)
- RAB25 (RAB25, member RAS oncogene family)
- TPX2 (TPX2 microtubule nucleation factor)
- CENPF (centromere protein F)
- SCAP (SREBF chaperone)
- EVPL (envoplakin)
- FABP6 (fatty acid binding protein 6)
- STAP2 (signal transducing adaptor family member 2)
- JUP (junction plakoglobin)
- PLXNB1 (plexin B1)

Study: PMC8896384
